Organism: Homo sapiens
Source: CellMarker 2.0
Tissue: Peripheral blood
Condition: normal

Marker genes (2):
- CD1D (CD1d molecule): experiment (PMID 24390063)
- CD19 (CD19 molecule): experiment (PMID 24390063)

Cell type: Regulatory B cell, Peripheral blood
Cell Ontology: CL:0000969
Papers: Role of regulatory B cells in chronic intestinal inflammation: association with pathogenesis of Crohn's disease. Inflammatory bowel diseases 2014 (PMID 24390063)
